Organism: Homo sapiens
Source: Enrichr library Rummagene signatures
Set type: gene sets mined from supplementary tables of open-access papers
Resource: https://rummagene.com/

Labelled up (173):
GCNT3, PRSS3, SOX8, NAV2, PPM1L, AMY2A, PJVK, SCNN1G, CKLF, MELTF, MCM5, H2AC21, EGF, CENPP, H2AC7, LMO2, H3C14, S1PR3, PLOD2, HLX, ZNF722, DEK, ZNF506, PIF1, HASPIN,
GAL, SLC5A1, NAP1L1, RCN3, LONRF3, GADD45G, MFSD2A, GLT1D1, OAF, SLC49A3, ARAP2, TMSB15A, SGK2, ZNF679, SLC29A1, NUP62CL, ZP1, TMC5, NPPA, GBP3, H3C13, AMY2B, SCUBE2, NKAIN3, SLPI,
CADPS2, TNS3, HK2, PIMREG, TOX3, PEAK1, TERT, CBY3, PLK1, GDPD2, DOK3, VAV3, PRSS2, FAM13A, NANOGP8, ATP10B, MT2A, TFAP4, NT5DC3, MYO1B, BIN3, PSMB9, WNT10B, ZNF486, LAMP3,
TAF4B, INHBC, RUNX2, MT1X, FSD1, LRRC31, PAK3, CDCA7, AMY1C, SMPD3, SLC34A3, ABCC4, HOXD13, E2F2, RAPGEF4, HPSE, RNF43, PROCA1, CARTPT, ROPN1L, PRSS12, EFHC2, TNFAIP2, H2AC8, H3C15,
ECE2, PDE7B, ACR, OSBPL3, FERMT1, RDX, FANCB, SLC4A7, NPM3, H2AC4, STEAP3, WNT5A, CHST2, AMY1A, IGF1R, FOLR1, HEG1, DUSP9, ANKRD29, RUNX1, FJX1, PHLDA1, ZNF367, NT5E, TIAM1,
PRSS3P2, CKMT1B, ZNF735, SPATA17, DNAI1, SNTB1, KIF18B, MYBL2, NRARP, NTRK2, NANOGP1, NANOG, AMY1B, PYCR3, CKMT1A, EIF1B, APC2, SCN5A, PLA2G4D, SOX7, NR2F1, MTFR2, POGLUT2, ABCG2, APLN,
HHEX, TIMP3, ST6GALNAC4, SFRP1, GBP1, ADGRA2, CREB5, PLEKHH2, GMNN, ATP13A4, JMJD4, GBP2, UTS2, IKZF3, ADAM12, TAGLN2, SLC25A19, ADAM7, GPR19, RASL11B, KCTD12, PRSS1, NKAIN1

Gene set: PMC5109294-celldisc201641-s5.xls-Up 1 5P 0 05-ID
Study: PMC5109294
